GO term: positive regulation of RNA export from nucleus
Species: Mus musculus
Database: Gene Ontology annotations
Description: Any process that activates or increases the frequency, rate or extent of directed movement of RNA from the nucleus into the cytoplasm.
Identifier: GO:0046833
Synonyms: positive regulation of RNA export from cell nucleus; positive regulation of RNA export out of nucleus; positive regulation of RNA transport from nucleus to cytoplasm; positive regulation of RNA-nucleus export; up regulation of RNA export from nucleus; up-regulation of RNA export from nucleus
Parent terms: is a positive regulation of nucleobase-containing compound transport; is a positive regulation of nucleocytoplasmic transport; is a regulation of RNA export from nucleus
Regulates: positively regulates RNA export from nucleus
Aspect: biological process
Evidence codes: IEA electronic annotation; ISO sequence orthology; ISS sequence or structural similarity

Genes annotated directly (5):
- Cpsf6 (cleavage and polyadenylation specific factor 6): involved in, ISS; IEA; ISO
- Dhx9 (DExH-box helicase 9): involved in, ISS; ISO
- Khdrbs1 (KH domain containing, RNA binding, signal transduction associated 1): involved in, ISS; IEA; ISO
- Ncbp2 (nuclear cap binding protein subunit 2): involved in, ISS
- Nrde2 (nrde-2 necessary for RNA interference, domain containing): involved in, ISS; IEA; ISO
